MP_SHORT_EXCITATORY_POSTSYNAPTIC_CURRENT_DECAY_TIME
Mus musculus, MSigDB 2026.2.Mm, Mammalian Phenotype Ontology

decrease in the retention time of extracellular glutamate following stimulation

Exact source: MP:0011274

Members (6):
- Grik5 (glutamate receptor, ionotropic, kainate 5 (gamma 2))
- Grm1 (glutamate receptor, metabotropic 1)
- Gsg1l (GSG1-like)
- Neto1 (neuropilin (NRP) and tolloid (TLL)-like 1)
- Rps6ka3 (ribosomal protein S6 kinase A3)
- Shisa7 (shisa family member 7)
